Organism: Homo sapiens
Source: Harmonizome dataset GO Biological Process Annotations 2015
Set type: biological process

Genes (332):
ABCA1, ABCG1, ABHD3, ACAA2, ACER1, ACER2, ACER3, ACHE, ACSS1, ACSS2, ADH1A, ADH1B, ADH1C, ADH4, ADH5, ADH6, ADH7, AKR1B10, AKR1C3, AKR1D1, ALDH1A1, ALDH1A2, ALDH1A3, ALDH1B1, ALDH2,
ALDH3A2, ALDH3B1, ALDH3B2, ALDH7A1, ANGPTL3, APLP2, APOA1, APOA2, APOA5, APOB, APOBR, APOC1, APOC3, APOE, APOF, APOL1, APOL2, APP, AWAT2, BCHE, BCO1, BPNT2, CACNA1H, CAT, CDS1,
CEBPA, CELA3A, CELA3B, CEPT1, CETP, CFTR, CH25H, CHAT, CHDH, CHKA, CHKB, CHPT1, CLN3, CLN6, CLN8, CNBP, COQ2, COQ3, CUBN, CYB5R1, CYB5R2, CYB5R3, CYP11A1, CYP11B1, CYP11B2,
CYP17A1, CYP19A1, CYP1A1, CYP1B1, CYP21A2, CYP24A1, CYP27A1, CYP27B1, CYP2R1, CYP39A1, CYP3A4, CYP46A1, CYP51A1, CYP7A1, CYP7B1, CYP8B1, DBI, DEGS2, DGAT1, DGAT2, DHCR24, DHCR7, DHRS3, DHRS4, DHRS9,
DMGDH, DPAGT1, DPM1, DPM2, EBP, EBPL, ENPP2, ENPP6, ENPP7, ERG28, FABP5, FDFT1, FDPS, FDX1, FDX2, FDXR, FECH, FGF2, FGF23, FGL1, G6PD, GALK1, GBA1, GC, GDE1,
GDPD1, GDPD2, GDPD3, GDPD4, GDPD5, GGPS1, GK, GK2, GK5, GOT1, GPAT4, GPD2, GPLD1, HAO1, HDLBP, HMGCR, HMGCS1, HMGCS2, HSD17B1, HSD17B3, HSD17B7, IDI1, IDI2, IGF1, IL4,
IMPA1, IMPA2, INPP1, INPP4A, INPP4B, INPP5A, INPP5B, INPP5D, INPP5E, INPP5J, INPP5K, INPPL1, INSIG1, INSIG2, IP6K1, IP6K2, IP6K3, IPMK, IPPK, ISYNA1, ITPK1, ITPKA, ITPKB, ITPKC, LBR,
LCAT, LDLR, LDLRAP1, LEP, LEPR, LGMN, LIPC, LIPE, LPCAT1, LPCAT2, LPCAT3, LPCAT4, LPIN1, LPIN2, LPIN3, LRAT, LRP1, LRP2, LRP5, LSS, MBOAT1, MBOAT2, MBTPS1, MBTPS2, MECP2,
MINPP1, MIOX, MOGAT1, MOGAT2, MOGAT3, MSMO1, MT3, MTMR2, MTMR7, MVD, MVK, NPC1, NPC1L1, NPC2, NR0B2, NSDHL, NUDT10, NUDT11, NUDT3, NUDT4, OCRL, OSBPL1A, OSBPL5, PAFAH1B1, PARK7,
PCK1, PCSK9, PCTP, PCYT1A, PCYT1B, PECR, PEMT, PHOSPHO1, PLA2G10, PLA2G12A, PLA2G15, PLA2G1B, PLA2G2A, PLA2G2D, PLA2G2E, PLA2G2F, PLA2G3, PLA2G4A, PLA2G4C, PLA2G4D, PLA2G4E, PLA2G4F, PLA2G5, PLA2G6, PLAAT3,
PLB1, PLBD1, PLCB1, PLCB2, PLCB3, PLCB4, PLCD1, PLCD3, PLCE1, PLCG1, PLCG2, PLCH1, PLCH2, PLCZ1, PLD4, PMVK, PNPLA6, PNPLA8, PON1, PPARD, PPIP5K1, PPIP5K2, PRKAA1, PRKAA2, PRKAG2,
PTAFR, PTEN, PTPMT1, RBP4, RDH10, RDH11, RDH12, RDH5, RDH8, RETSAT, RPE65, RXRA, SAMD8, SC5D, SCAP, SCARB1, SCARF1, SDR16C5, SGMS1, SGMS2, SGPP1, SGPP2, SLC27A1, SLC34A1, SLC44A1,
SLC44A2, SLC44A3, SLC44A4, SLC44A5, SMPD1, SMPD2, SMPD3, SMPD4, SMPDL3A, SMPDL3B, SNX17, SOAT1, SOAT2, SORD, SORL1, SPHK1, SPHK2, SPTLC1, SPTLC2, SQLE, SRD5A3, SREBF1, SREBF2, STAR, STARD3,
SYNJ1, TKFC, TM7SF2, TNFSF4, TRERF1, TTR, VLDLR

Gene set: alcohol metabolic process
The chemical reactions and pathways involving alcohols, any of a class of compounds containing one or more hydroxyl groups attached to a saturated carbon atom. (Gene Ontology, GO_0006066)
Link: http://amigo.geneontology.org/amigo/term/GO:0006066
